Organism: Caenorhabditis elegans
Source: Gene Ontology annotations
Aspect: biological process
Evidence codes: IMP mutant phenotype

Genes annotated directly (10):
- bre-1 (GDP-mannose 4,6 dehydratase 1): involved in, IMP PMID:10924467
- bre-2 (Beta-1,3-galactosyltransferase bre-2;Hexosyltransferase): involved in, IMP PMID:12944392
- bre-3 (Beta-1,4-mannosyltransferase bre-3): involved in, IMP PMID:10924467; IMP PMID:12944392
- bre-4 (Beta-1,4-N-acetylgalactosaminyltransferase bre-4): involved in, IMP PMID:10924467; IMP PMID:12944392
- bre-5 (Beta-1,3-galactosyltransferase bre-5;Hexosyltransferase): involved in, IMP PMID:10924467
- djr-1.1 (Glutathione-independent glyoxalase DJR-1.1): involved in, IMP PMID:16239214
- jun-1 (BZIP domain-containing protein;Transcription factor jun-1): involved in, IMP (has input UniProtKB:R4I3J1) PMID:21408619
- lec-8 (putative galaptin lec-8): involved in, IMP (has input UniProtKB:R4I3J1) PMID:19635802
- pdr-1 (E3 ubiquitin-protein ligase parkin;RBR-type E3 ubiquitin transferase;Ubiquitin-like domain-containing protein): involved in, IMP PMID:16239214
- sek-1 (Dual specificity mitogen-activated protein kinase kinase sek-1): involved in, IMP (has input UniProtKB:R4I3J1) PMID:21408619

Further genes annotated to more specific terms (76):
gpx-6 sod-1 skpo-1 lgg-2 ctl-2 prdx-3 gsto-1 Y48G10A.1 ctl-3 C02D5.4 sod-5 gst-44 gst-1 sod-3 asna-1 pxn-2 skpo-3 prdx-6 duox-2 hmt-1 gpx-5 kgb-1 ctl-1 T06D8.10 djr-1.2
hpx-2 T07E3.3 gsto-2 skn-1 lgg-1 Y17G7B.3 sod-2 nsy-1 trxr-1 wdr-23 bli-3 R08F11.7 ttm-2 C46A5.4 K10B4.1 prdx-2 adh-5 gst-36 cdf-1 lgg-3 gstk-1 gpx-7 skpo-2 hlh-30 pgp-5
str-217 gpx-2 pgp-14 atg-18 pgp-1 dld-1 ttm-1 gpx-1 pxn-1 pcs-1 gst-6 selt-1.1 gpx-3 pgp-6 R53.5 gst-20 trxr-2 mlt-7 sod-4 pgp-12 selt-1.2 gsto-3 gsr-1 pmk-1 gstk-2
gpx-4

GO term: response to toxic substance
Any process that results in a change in state or activity of a cell or an organism (in terms of movement, secretion, enzyme production, gene expression, etc.) as a result of a toxic stimulus.
Identifier: GO:0009636
Parent terms: is a response to chemical
Child terms with annotated genes: response to insecticide (1); response to nematicide (11); cellular response to toxic substance (65); detoxification (61)
